# autosomal dominant progressive external ophthalmoplegia

Organism: Homo sapiens
Source: GenCC gene-disease validity submissions

Genes (5):
- TWNK (twinkle mtDNA helicase): supportive (autosomal dominant, Orphanet) PMID:11431692 PMID:21519523
- POLG (DNA polymerase gamma, catalytic subunit): supportive (autosomal dominant, Orphanet) PMID:11431686 PMID:20301791
- RRM2B (ribonucleotide reductase regulatory TP53 inducible subunit M2B): supportive (autosomal dominant, Orphanet) PMID:19664747 PMID:21646632
- SLC25A4 (solute carrier family 25 member 4): supportive (autosomal dominant, Orphanet) PMID:10926541 PMID:21519523
- POLG2 (DNA polymerase gamma 2, accessory subunit): supportive (autosomal dominant, Orphanet) PMID:21555342

Identifier: MONDO:0008003
